HPAFII
Homo sapiens, Harmonizome dataset CCLE Cell Line Gene Expression Profiles

Set type: cell line
Association: gene-cell line associations by differential expression of gene across cell lines
Measurement: gene expression by microarray

High expression (279):
CHST4, GSPT2, PLA2G10, SLC16A5, KLK6, EPB41L1, CD55, ERO1A, PABIR2, RARG, RIPK3, NDFIP1, B3GALT5-AS1, DHRS9, LGMN, FOXL1, CIDEC, SKAP2, LRP10, CYP24A1, OVOL1, LINC01465, GALC, DOCK5, ANXA10,
DNTTIP1, ZMYND15, STK39, TJP3, GRPR, ACP6, MIA2, GCNT3, TCP11L2, ABCB11, TRIM31, CYP8B1, LIPH, DIP2B, CNGA1, BAIAP2L1, UCA1, KLK10, CDHR2, MTAP, CYP2B6, ERN2, ARF3, LOC100505658, TMPRSS4,
MAGIX, ARL14, MMP7, VILL, FER1L4, RBP1, KIAA0040, CTRC, SLC22A24, BOLL, MEFV, SERPINB5, GPX2, MUC20, HOXA-AS3, MTMR11, GPKOW, GAN, PRSS58, SLC5A3, ADAM28, CCDC68, OTUB2, ALDH2, SPTLC2,
GALNT5, SPIC, APEX2, MAOB, GRIN2D, CDC14C, KIF16B, IL20RA, NEURL3, TMT1B, LAD1, TREML4, BLOC1S1, SLC41A2, SH2D1B, FERMT1, PCSK4, METTL27, CEACAM5, GUCA2B, PRSS22, ASPH, PGPEP1, HNF4A, FOXD2,
TCF7L2, CBLC, TRNP1, LOC100499194, CDKN2B, SMAGP, SERPINA5, SLC20A2, LIMA1, MOSPD1, CLTRN, NTSR1, LOC100506071, ANXA9, IL37, KLK8, SRPX2, SERPINA4, OR11A1, ATF7, RCOR1, RDH12, EPS8L3, ABTB1, CEACAM1,
EDAR, CLIP2, KRTAP4-2, IL1RAPL1, MST1R, SHROOM1, SFTA2, IL17F, WFDC10B, B3GALT5, SLC34A3, IGFBP6, ALPG, SGK2, STAT6, GNE, RP1L1, PRMT5-AS1, SOX21, TM4SF4, PRELID2, ABTB3, XRCC4, DKFZP434A062, TRAV40,
VPS37B, POR, ASL, RBCK1, HNF1A, CXCL16, TMC5, TRIM78P, IFNE, R3HDML, LINC00051, RESF1, EFHD2, PFKFB1, RNF128, PPP4R1L, HS3ST1, CHPF, TMBIM6, TMEM54, CYSRT1, GPR17, AGFG2, MRPS6, CDHR5,
LYZ, MUC17, CDH17, KRTAP4-1, XIAP, RAB27B, BCL10, SRRM2, TMED6, AQP11, TM4SF5, TRIM40, SULT2B1, HMGA1, RALGPS2, TSSK1B, DNAJC22, C17orf78, TNNC2, HHLA2, IL22RA1, ATP13A2, POLD4, SSTR3, SPACA4,
VSIG1, ZFP57, MYO7B, UTF1, PLEKHG7, FGD5, LOC100507501, LOC284865, KIF13B, ADRB3, CLDN23, IGFBP1, HOXA3, ITCH, CEACAM6, FAXDC2, PRKAB1, STRN3, SLC13A5, LINC00173, IQSEC2, BAIAP3, PHLDA1, CLCN2, VNN1,
MDK, SLC30A10, PJA1, SLC15A1, TRAV8-3, CPM, GRAMD1C, HOXB1, LINC00543, SLC22A6, VPS29, CTSA, NR5A2, TNFSF15, CYP2S1, CRB3, RAMP1, FLJ32255, JAGN1, RNASE1, DHX32, LMBR1L, NHS, CSTF2, FAM110C,
MUC4, ADRA1D, ANKRD31, AHSG, CHST5, TSPAN8, PABIR3, ORMDL2, STEAP2, LINC02381, PHETA1, RHOF, PRR15, BMP4, KCNC4, SLC35C1, FUT2, ESAM, GLG1, H2AP, ALOX5, CLCA3P, TRIM15, ATG16L1, SLC44A4,
PRLH, DRC12, PON3, NCKAP5

Low expression (190):
EIF4G3, CD300LD-AS1, SMU1, SLC9C2, MDC1, OBI1, MTFR1L, LOC728084, CDK5RAP2, MAD2L2, KCTD20, CYP7A1, CLDND1, LOC285095, IPO5, RHOQ, PAAF1, XPO7, DIS3L, MYCBP2, TRIM24, UPF3A, TDRD3, PCID2, SAMTOR,
SCFD2, DCAKD, ALMS1, MANEA, ABCF1, ACSL1, SLC27A6, SUGP2, LIG4, WDR41, ARGLU1, SCAPER, PTPRC, ZNF441, CDC16, CCSER2, RNF175, XPNPEP3, CCSAP, RNF115, ODAD2, LRRC37B, CHSY1, PDHX, S100PBP,
UCK1, PRPS1L1, ING1, LINC02877, DIAPH3, SRSF4, TRIM37, CHAMP1, TMEM268, RBM26, AP3M1, OR2C3, KAT14, POLH, MMP12, RAD51C, GHR, FETUB, IGFLR1, PEX12, VPS37A, DDHD1, AGK, HSF2, PIP4K2B,
TUBGCP3, HADH, TTI2, APLF, DKFZp434L192, PGS1, PPP3CC, ABHD13, MZT1, FAM209A, ZNF479, ZSCAN26, KRT3, ZDHHC2, CUL1, RNF216, NEK1, DPY19L3, TMEM168, PDE7A, POLR3D, PPP6C, SCGB1D2, C19orf12, CDK5R1,
URI1, TAFA2, SLC9D1, TFDP1, NSMCE3, FREM3, POLG, SCMH1, CSGALNACT2, TAF11, MTR, TRAV13-1, IPCEF1, DCLK3, FAM216B, BPGM, RFXAP, ZMYM4, ECPAS, INTS10, CARS2, GKAP1, VPS54, TSLP, TEX30,
CNOT7, ACADM, ERC1, ANKRD10, RFX4, TIPRL, RNF146, CNGA3, ZFP14, MCCC1, HYCC1, HACE1, NUP153, FBXO4, ZNF318, FBXO9, ZNF684, PDCD7, MCM3, CMSS1, GRIP1, MTNAP1, ZNF347, ATPAF1, SUPT7L,
ABI3BP, TBC1D2B, COMMD7, HPF1, CEP85, DENND1A, RAP2A, IRAK1BP1, CWF19L1, RNF8, NKX6-1, S100Z, DCUN1D2, INVS, SYF2, TPP2, SUGT1P3, TBC1D24, PYGL, MACO1, SOCS7, TMTC4, SOAT1, BLMH, CLEC12B,
SP4, JADE1, AKIP1, PITHD1, ZNF695, ZNF385D, DEGS1, LRP2BP, FGF22, PCM1, LIG3, ZNF814, FASTKD1, LIN54, KIAA1586
